Organism: Homo sapiens
Source: Rat Genome Database disease ontology annotations
Evidence codes: EXP inferred from experiment; IAGP association of genotype and phenotype; IEP expression pattern; ISO sequence orthology; ISS sequence or structural similarity

Genes annotated directly (13):
- POR (cytochrome p450 oxidoreductase): EXP from CTD PMID:18559916; IAGP from ClinVar; IAGP from ClinVar PMID:14758361; 4 more
- STAR (steroidogenic acute regulatory protein): IAGP from ClinVar PMID:11509019; ISO PMID:9326645; ISS from MouseDO | susceptibility, IAGP PMID:8634702
- HSD3B2 (hydroxy-delta-5-steroid dehydrogenase, 3 beta- and steroid delta-isomerase 2): EXP from CTD PMID:18252794; IAGP from ClinVar; IAGP from ClinVar PMID:10599696; 3 more
- REN (renin): IEP PMID:31505456
- CYP11A1 (cytochrome P450 family 11 subfamily A member 1): IAGP PMID:12161514
- HTR4 (5-hydroxytryptamine receptor 4): EXP from CTD PMID:17218722
- PDE8B (phosphodiesterase 8B): EXP from CTD PMID:18272904
- CYP21A2 (cytochrome P450 family 21 subfamily A member 2): EXP from CTD PMID:16705555; IAGP from ClinVar; IAGP from ClinVar PMID:10364682; 12 more
- AVPR2 (arginine vasopressin receptor 2): EXP from CTD PMID:17218722
- CYP17A1 (cytochrome P450 family 17 subfamily A member 1): EXP from CTD PMID:18645707; IAGP from ClinVar PMID:10455016; IAGP from ClinVar PMID:10720067; 13 more
- AVPR1A (arginine vasopressin receptor 1A): EXP from CTD PMID:17218722
- CYP11B1 (cytochrome P450 family 11 subfamily B member 1): IAGP from ClinVar; IAGP from ClinVar PMID:12966519; IAGP PMID:1430088; 13 more
- PRKAR1A (protein kinase cAMP-dependent type I regulatory subunit alpha): EXP from CTD PMID:15521956

Further genes annotated to more specific terms (4):
- DCC (DCC netrin 1 receptor)
- IGFALS (insulin like growth factor binding protein acid labile subunit)
- IGFBP3 (insulin like growth factor binding protein 3)
- POLE (DNA polymerase epsilon, catalytic subunit)

Disease: congenital adrenal hyperplasia
A steroid inherited metabolic disorder that is characterized by adrenal insufficiency and variable degrees of hyper or hypo androgyny manifestations resulting from steroidogenic enzyme deficiency.
Identifier: DOID:0050811
Synonyms: adrenal hypoplasia congenita; congenital adrenal hyperplasias
Parent terms: is a physical disorder; is a steroid inherited metabolic disorder; is a Adrenogenital Syndrome; is a adrenal gland disease
Child terms with annotated genes: IMAGEI Syndrome (1); Congenital Adrenal Hyperplasia due to 21 Hydroxylase Deficiency (6); Lipoid Congenital Adrenal Hyperplasia (2); Adrenal Hyperplasia 2 (1); Congenital Adrenal Hyperplasia due to 11-Beta-Hydroxylase Deficiency (1); Congenital Adrenal Hyperplasia, Type 5 (1)
